Organism: Homo sapiens
Source: Harmonizome dataset DGIdb Drug Targets 2026
Set type: drug
Association: protein-drug associations by data aggregation and curation
Measurement: association by data aggregation

Genes (8):
- IRS1 (insulin receptor substrate 1)
- NOS1AP (nitric oxide synthase 1 adaptor protein)
- KCNJ11 (potassium inwardly rectifying channel subfamily J member 11)
- ABCC8 (ATP binding cassette subfamily C member 8)
- KCNJ1 (potassium inwardly rectifying channel subfamily J member 1)
- ABCC9 (ATP binding cassette subfamily C member 9)
- G6PD (glucose-6-phosphate dehydrogenase)
- TNF (tumor necrosis factor)

Set: GLIMEPIRIDE
A N-acylurea that has formula C24H34N4O5S. (Chemical Entities of Biological Interest Ontology, CHEBI_5383)
Link: https://dgidb.org/results?searchType=drug&searchTerms=GLIMEPIRIDE
